PMC4772274 F2
Homo sapiens, Enrichr library PFOCR Pathways 2023

Study: PMC4772274
Set type: genes read from a pathway figure of a published paper
Resource: https://pfocr.wikipathways.org/

Genes (39):
HIPK2, ZFP385A, MYC, NOVA1, PAK1, KIT, BTG2, NTF3, PAFAH1B1, PPP3R1, PBX3, ADAM11, STAT1, ATXN1, SHANK2, GRB2, FMR1, CACNB4, TIMP3, NFATC3, STAT3, ETS1, ATE1, NRG1, SPRED1,
ESR1, FGF14, DMRT3, FOS, GABRA1, ZNF385A, MAPK10, GRM1, ARAF, PAIP2, KSR1, SRF, CPEB3, ADCY1
